# Protoplasmic Astrocytoma

Organism: Homo sapiens
Source: Harmonizome dataset DisGeNET Gene-Disease Associations
Set type: disease
Association: gene-disease associations curated from genetic association studies
Measurement: genetic association by data aggregation from genome-wide association and other genetic association studies

Genes (29):
ACVR1, AR, BCL2, BRAF, DLL3, ESR1, ESR2, FGFR1, HEY1, HEY2, HGF, HIF1A, IDH2, KIAA1549, KRAS, LATS1, LATS2, MET, MMP3, MMP9, NCOA3, NDRG1, NF1, NOTCH1, NOTCH2,
NTRK2, PTGS2, PTPN11, TP53

Link: https://www.disgenet.org/browser/0/1/0/C0334580
